# positive regulation of intrinsic apoptotic signaling pathway in response to DNA damage (GO:1902231)

Organism: Homo sapiens
Source: miEAA, GO Annotations indirect mature

microRNAs (211):
hsa-let-7a-2-3p hsa-let-7c-3p hsa-let-7g-3p hsa-miR-103a-3p hsa-miR-106a-5p hsa-miR-106b-3p hsa-miR-106b-5p hsa-miR-107 hsa-miR-10a-5p hsa-miR-1207-5p hsa-miR-1237-5p hsa-miR-124-3p hsa-miR-1249-5p hsa-miR-1262 hsa-miR-1299 hsa-miR-1303 hsa-miR-130a-3p hsa-miR-130b-3p hsa-miR-1321 hsa-miR-148b-5p hsa-miR-15b-5p hsa-miR-16-5p hsa-miR-17-5p hsa-miR-182-5p hsa-miR-1827
hsa-miR-1910-3p hsa-miR-1913 hsa-miR-193b-3p hsa-miR-196b-3p hsa-miR-19a-3p hsa-miR-19b-3p hsa-miR-20a-5p hsa-miR-20b-5p hsa-miR-210-5p hsa-miR-212-5p hsa-miR-2467-3p hsa-miR-26b-5p hsa-miR-29b-2-5p hsa-miR-301a-3p hsa-miR-301b-3p hsa-miR-30a-5p hsa-miR-30b-5p hsa-miR-30c-5p hsa-miR-30d-5p hsa-miR-30e-3p hsa-miR-30e-5p hsa-miR-3126-5p hsa-miR-3133 hsa-miR-3148 hsa-miR-3151-5p
hsa-miR-3153 hsa-miR-3160-5p hsa-miR-3173-3p hsa-miR-3179 hsa-miR-3189-3p hsa-miR-3202 hsa-miR-324-3p hsa-miR-329-3p hsa-miR-331-3p hsa-miR-3606-3p hsa-miR-3609 hsa-miR-361-3p hsa-miR-362-3p hsa-miR-3662 hsa-miR-3666 hsa-miR-374a-3p hsa-miR-3919 hsa-miR-3944-5p hsa-miR-423-3p hsa-miR-4257 hsa-miR-4270 hsa-miR-4282 hsa-miR-4286 hsa-miR-4295 hsa-miR-4436b-3p
hsa-miR-4441 hsa-miR-4447 hsa-miR-4455 hsa-miR-4472 hsa-miR-4476 hsa-miR-4477a hsa-miR-4488 hsa-miR-450a-1-3p hsa-miR-4524b-3p hsa-miR-4536-3p hsa-miR-454-3p hsa-miR-4632-5p hsa-miR-4636 hsa-miR-4639-5p hsa-miR-4668-5p hsa-miR-4697-5p hsa-miR-4701-3p hsa-miR-4711-3p hsa-miR-4717-3p hsa-miR-4739 hsa-miR-4747-5p hsa-miR-4749-3p hsa-miR-4756-5p hsa-miR-4763-3p hsa-miR-4779
hsa-miR-4782-5p hsa-miR-4796-3p hsa-miR-486-3p hsa-miR-491-5p hsa-miR-493-5p hsa-miR-502-5p hsa-miR-511-5p hsa-miR-513a-3p hsa-miR-513c-3p hsa-miR-516b-5p hsa-miR-517a-3p hsa-miR-517b-3p hsa-miR-517c-3p hsa-miR-518a-5p hsa-miR-5196-5p hsa-miR-519a-3p hsa-miR-519b-3p hsa-miR-519c-3p hsa-miR-519d-3p hsa-miR-526b-3p hsa-miR-527 hsa-miR-548a-5p hsa-miR-548ab hsa-miR-548ad-5p hsa-miR-548ae-5p
hsa-miR-548ah-5p hsa-miR-548ak hsa-miR-548am-5p hsa-miR-548ap-5p hsa-miR-548aq-5p hsa-miR-548ar-5p hsa-miR-548as-5p hsa-miR-548at-5p hsa-miR-548au-5p hsa-miR-548av-5p hsa-miR-548ay-5p hsa-miR-548b-5p hsa-miR-548bb-5p hsa-miR-548c-5p hsa-miR-548d-5p hsa-miR-548h-5p hsa-miR-548i hsa-miR-548j-5p hsa-miR-548k hsa-miR-548l hsa-miR-548m hsa-miR-548o-5p hsa-miR-548w hsa-miR-548y hsa-miR-552-3p
hsa-miR-5589-3p hsa-miR-559 hsa-miR-5706 hsa-miR-590-3p hsa-miR-592 hsa-miR-603 hsa-miR-6077 hsa-miR-6081 hsa-miR-609 hsa-miR-615-3p hsa-miR-6165 hsa-miR-643 hsa-miR-6511a-5p hsa-miR-6515-5p hsa-miR-658 hsa-miR-6721-5p hsa-miR-6729-3p hsa-miR-6733-5p hsa-miR-6735-5p hsa-miR-6736-5p hsa-miR-6739-5p hsa-miR-6741-5p hsa-miR-6742-5p hsa-miR-6749-3p hsa-miR-6754-5p
hsa-miR-6758-5p hsa-miR-6768-5p hsa-miR-6772-5p hsa-miR-6796-5p hsa-miR-6797-5p hsa-miR-6801-3p hsa-miR-6810-3p hsa-miR-6825-5p hsa-miR-6830-3p hsa-miR-6844 hsa-miR-6846-5p hsa-miR-6848-5p hsa-miR-6856-5p hsa-miR-6874-3p hsa-miR-6875-5p hsa-miR-6876-5p hsa-miR-6879-5p hsa-miR-6880-5p hsa-miR-6891-5p hsa-miR-7106-3p hsa-miR-7106-5p hsa-miR-766-5p hsa-miR-7843-5p hsa-miR-7845-5p hsa-miR-7846-3p
hsa-miR-7854-3p hsa-miR-8054 hsa-miR-8064 hsa-miR-8080 hsa-miR-8485 hsa-miR-873-5p hsa-miR-877-3p hsa-miR-92a-3p hsa-miR-92b-3p hsa-miR-93-5p hsa-miR-9500
